Gene set: Olmsted syndrome
Species: Homo sapiens
Database: Enrichr library Rare Diseases AutoRIF Gene Lists
Set type: genes associated with a disease
Resource: https://amp.pharm.mssm.edu/geneshot/

Genes (49):
ACR, ALOX15, ALOX15B, AQP5, ARC, BSX, CA2, CAD, CCL20, CD4, CIC, CRP, CSTA, CXCL1, CXCL2, FMR1, GCA, GRP, HEXA, HP, IL36B, IL6, ITCH, KRT1, KRT9,
KY, LOX, MAL, MARK2, MBTPS1, MBTPS2, MKI67, MOS, MPO, NMS, NPS, PALM, PERP, PRKN, S100A8, S100A9, SCD, SERPINB7, SLURP1, SRI, SSB, TRPA1, TRPV1, TRPV3
